nucleolar peripheral inclusion body
Candida parapsilosis CDC317, Gene Ontology annotations

Inclusion bodies located at the nucleolar periphery where several nuclear factors are reversibly aggregated and sequestered during acute heat stress or starvation.

Identifier: GO:0140602
Synonyms: nucleolar rings; NuRs
Parent terms: is a nuclear inclusion body
Aspect: cellular component
Evidence codes: IEA electronic annotation

Genes annotated directly: located in, IEA (15):
IPL1, CDC14, CDC28, MEX67, CPAR2_406030, CLB2, SSA2, HHT21, YCS4, CPAR2_206520, NUP85, HSP104, CDC5, RRP6, HHT2
